trypanothione
Homo sapiens, DSigDB

Evidence: text mining of abstracts

Genes named with it (8):
- MPO (myeloperoxidase): PMID 24144416, 20553768, 22275351, 22928053, 24722489, 21212280
- GLO1 (glyoxalase I): PMID 20445262, 20445262, 22901378, 22173092, 21310261, 21310261
- TXN (thioredoxin): PMID 22275351, 21539948, 21539948, 20121244, 20512387, 21212280
- TPR (translocated promoter region, nuclear basket protein): PMID 23733388, 22085139, 24251576, 24144416, 21833767, 21717278
- TYRP1 (tyrosinase related protein 1): PMID 22162199, 20726720, 23451087, 23814051, 24853758, 22394478
- SLC25A21 (solute carrier family 25 member 21): PMID 24631822, 21834794, 23973194, 20735352, 24080104, 20512387
- GLRX (glutaredoxin): PMID 22978520, 23259530, 23900839, 20826822, 20826822
- HAGH (hydroxyacylglutathione hydrolase): PMID 22901378, 21864532, 21864532, 22173092, 21310261
